Gene list: PMC5573869 F5
Species: Homo sapiens
Database: Enrichr library PFOCR Pathways 2023
Study: PMC5573869
Set type: genes read from a pathway figure of a published paper
Resource: https://pfocr.wikipathways.org/

Genes (14):
- AGR2 (anterior gradient 2, protein disulphide isomerase family member)
- ETS2 (ETS proto-oncogene 2, transcription factor)
- CCND1 (cyclin D1)
- HDAC3 (histone deacetylase 3)
- TAB2 (TGF-beta activated kinase 1 (MAP3K7) binding protein 2)
- HINT1 (histidine triad nucleotide binding protein 1)
- BCL3 (BCL3 transcription coactivator)
- RPAP3 (RNA polymerase II associated protein 3)
- TERT (telomerase reverse transcriptase)
- AR (androgen receptor)
- MYC (MYC proto-oncogene, bHLH transcription factor)
- E2F1 (E2F transcription factor 1)
- APPL1 (adaptor protein, phosphotyrosine interacting with PH domain and leucine zipper 1)
- APPL2 (adaptor protein, phosphotyrosine interacting with PH domain and leucine zipper 2)
